# syndromic X-linked intellectual disability Shashi type

Organism: Xenopus tropicalis
Source: Alliance of Genome Resources disease annotations
Evidence codes: IEA electronic annotation

A syndromic X-linked intellectual disability characterized by moderate intellectual deficit, obesity, macroorchidism and a characteristic facies that has material basis in mutation in the RBMX gene on chromosome Xq26.

Associated genes (1):
- rbmx (RNA binding motif protein X-linked): implicated via orthology, IEA based on RBMX (Hsa)

Identifier: DOID:0060826
Synonyms: MRXS11; MRXSSH; orofaciodigital syndrome, Shashi type; Shashi type of X-linked syndromic intellectual developmental disorder; Shashi X-linked mental retardation syndrome; SMRXS
Parent terms: is a syndromic X-linked intellectual disability
